15120961-Figure6
Homo sapiens, Harmonizome dataset GeneSigDB Published Gene Signatures

Study: PMID:15120961
Link: http://genesigdb.org/genesigdb/signaturedetail.jsp?signatureId=15120961-Figure6
Set type: PubMedID
Association: gene-PubMedID associations by PubMedID of publication reporting gene signature
Measurement: association by data aggregation

Genes (48):
- ACADM (acyl-CoA dehydrogenase medium chain)
- ADPRS (ADP-ribosylserine hydrolase)
- AHNAK (AHNAK nucleoprotein)
- ATXN7L3B (ataxin 7 like 3B)
- C1orf174 (chromosome 1 open reading frame 174)
- CDKN1C (cyclin dependent kinase inhibitor 1C)
- COMMD5 (COMM domain containing 5)
- CTNND1 (catenin delta 1)
- DDHD1 (DDHD domain containing 1)
- DDX6 (DEAD-box helicase 6)
- FIGNL1 (fidgetin like 1)
- GRPEL2 (GrpE like 2, mitochondrial)
- GTF2A1 (general transcription factor IIA subunit 1)
- HIP1R (huntingtin interacting protein 1 related)
- INTS5 (integrator complex subunit 5)
- ISCA1 (iron-sulfur cluster assembly 1)
- JAGN1 (jagunal vesicle mediated transporter 1)
- JTB (jumping translocation breakpoint)
- KRAS (KRas proto-oncogene, GTPase)
- LYL1 (LYL1 basic helix-loop-helix family member)
- MAP4 (microtubule associated protein 4)
- MCL1 (MCL1 apoptosis regulator, BCL2 family member)
- MCM10 (minichromosome maintenance 10 replication initiation factor)
- MEPCE (methylphosphate capping enzyme)
- NDUFAF1 (NADH:ubiquinone oxidoreductase complex assembly factor 1)
- NFKBIA (NFKB inhibitor alpha)
- NGRN (neugrin, neurite outgrowth associated)
- PEX2 (peroxisomal biogenesis factor 2)
- RAD1 (RAD1 checkpoint DNA exonuclease)
- RPP25L (ribonuclease P/MRP subunit p25 like)
- SIGMAR1 (sigma receptor chaperone 1)
- SLC11A2 (solute carrier family 11 member 2)
- SLC2A1 (solute carrier family 2 member 1)
- SLC38A2 (solute carrier family 38 member 2)
- SOCS3 (suppressor of cytokine signaling 3)
- SPRYD4 (SPRY domain containing 4)
- STX6 (syntaxin 6)
- TARBP2 (TARBP2 subunit of RISC loading complex)
- TBP (TATA-box binding protein)
- TGDS (TDP-glucose 4,6-dehydratase)
- UBB (ubiquitin B)
- UNC50 (unc-50 inner nuclear membrane RNA binding protein)
- USP10 (ubiquitin specific peptidase 10)
- UTP3 (UTP3 small subunit processome component)
- ZBTB2 (zinc finger and BTB domain containing 2)
- ZBTB45 (zinc finger and BTB domain containing 45)
- ZNF22 (zinc finger protein 22)
- ZSCAN21 (zinc finger and SCAN domain containing 21)
